Organism: Homo sapiens
Source: Probes & Drugs

Targets (9):
- GRIK3 (glutamate ionotropic receptor kainate type subunit 3): biochemical pActivity 5.2
- GRIA4 (glutamate ionotropic receptor AMPA type subunit 4): biochemical pActivity 7.7
- GRIK5 (glutamate ionotropic receptor kainate type subunit 5): biochemical pActivity 5.2
- GRIA3 (glutamate ionotropic receptor AMPA type subunit 3): biochemical pActivity 7.7
- GRIA1 (glutamate ionotropic receptor AMPA type subunit 1): biochemical pActivity 7.7
- GRIA2 (glutamate ionotropic receptor AMPA type subunit 2): biochemical pActivity 7.7
- GRIK2 (glutamate ionotropic receptor kainate type subunit 2): biochemical pActivity 5.2
- GRIK1 (glutamate ionotropic receptor kainate type subunit 1): biochemical pActivity 5.2
- GRIK4 (glutamate ionotropic receptor kainate type subunit 4): biochemical pActivity 5.2

Compound: ACPA
